GNG13 (Homo sapiens): relations recorded in curated interaction databases

GNG13 interacts with ABI3 (IntAct/BioGRID) [PMID 32296183]; ADAMTSL4 (IntAct/BioGRID) [PMID 32296183]; BEX5 (IntAct/BioGRID) [PMID 32296183]; CCHCR1 (IntAct/BioGRID) [PMID 32296183]; CTAG1A (IntAct/BioGRID) [PMID 32296183]; CTAG1B (IntAct/BioGRID) [PMID 32296183]; CYSRT1 (IntAct/BioGRID) [PMID 32296183]; DISC1 (IntAct/BioGRID) [PMID 32296183]; DLG1 (HPRD) [PMID 16473877]; DLG4 (HPRD) [PMID 16473877]; EMILIN1 (IntAct/BioGRID) [PMID 32296183]; ETV6 (BioGRID) [PMID 32296183]; FOXP1 (BioGRID) [PMID 32296183]; FTO (IntAct/BioGRID) [PMID 32296183]; GLRX3 (IntAct/BioGRID) [PMID 32296183]; GNAT3 (BioGRID) [PMID 10570481]; GNB1 (BioGRID/HPRD) [PMID 10570481, 12486123, 12782285, 16301321, 19168127]; GNB2 (HPRD) [PMID 11675383, 12486123]; GNB3 (BioGRID/HPRD) [PMID 12454992, 12486123, 19168127]; GNB4 (BioGRID/HPRD) [PMID 10570481, 12486123, 12782285]; GNB5 (BioGRID/HPRD) [PMID 11675383, 12606627]; GNG10 (HPRD) [PMID 12486123]; GNG11 (HPRD) [PMID 12486123]; GNG12 (HPRD) [PMID 12486123]; GNG2 (HPRD) [PMID 12486123].
GNG13 interacts with GNG3 (HPRD) [PMID 12486123]; GNG4 (HPRD) [PMID 12486123]; GNG5 (HPRD) [PMID 12486123]; GNG8 (HPRD) [PMID 12486123]; GNGT1 (HPRD) [PMID 12486123]; GNGT2 (HPRD) [PMID 12486123]; HAUS3 (IntAct/BioGRID) [PMID 32296183]; HOXA10 (IntAct/BioGRID) [PMID 32296183]; KRT27 (IntAct/BioGRID) [PMID 32296183]; KRT34 (IntAct/BioGRID) [PMID 32296183]; KRT37 (IntAct/BioGRID) [PMID 32296183]; KRT38 (IntAct/BioGRID) [PMID 32296183]; KRTAP9-2 (IntAct/BioGRID) [PMID 32296183]; MEOX2 (BioGRID) [PMID 32296183]; NME2 (HPRD) [PMID 12486123]; PAX5 (IntAct/BioGRID) [PMID 32296183]; PLSCR2 (IntAct/BioGRID) [PMID 32296183]; RASSF10 (IntAct/BioGRID) [PMID 32296183]; RPRM (IntAct/BioGRID) [PMID 32296183]; RSPO4 (IntAct/BioGRID) [PMID 32296183]; TEAD2 (IntAct/BioGRID) [PMID 32296183]; TEPSIN (IntAct/BioGRID) [PMID 32296183]; TOM1L1 (HPRD) [PMID 16473877]; TRIM54 (IntAct/BioGRID) [PMID 32296183]; TUBA1B (HPRD) [PMID 12486123].
GNG13 interacts with UQCC2 (IntAct/BioGRID) [PMID 32296183]; VPS16 (BioGRID) [PMID 32296183]; WASHC3 (IntAct/BioGRID) [PMID 32296183]; ZNF521 (BioGRID) [PMID 32296183].
GNG13 is in a complex with GNAI1 (CORUM) [PMID 25733868]; GNAS (CORUM) [PMID 25733868]; GNB1 (CORUM) [PMID 25733868]; GNB2 (CORUM) [PMID 25733868]; GNB3 (CORUM) [PMID 25733868]; GNB4 (CORUM) [PMID 25733868]; GNB5 (CORUM) [PMID 25733868].